response to zinc ion
Dictyostelium discoideum, Gene Ontology annotations

Any process that results in a change in state or activity of a cell or an organism (in terms of movement, secretion, enzyme production, gene expression, etc.) as a result of a zinc ion stimulus.

Identifier: GO:0010043
Synonyms: response to zinc
Parent terms: is a response to metal ion
Aspect: biological process
Evidence codes: IDA direct assay

Genes annotated directly (1):
- CRTF (transcription factor): involved in, IDA PMID:9716534
